microRNA set: CTA-217C2.1
Species: Homo sapiens
Database: miEAA, NPInter mature

microRNAs (51):
hsa-miR-33b-3p, hsa-miR-134-5p, hsa-miR-212-5p, hsa-miR-3681-3p, hsa-miR-129-5p, hsa-miR-154-3p, hsa-miR-3118, hsa-miR-532-3p, hsa-miR-320d, hsa-miR-519d-3p, hsa-miR-892c-3p, hsa-miR-526b-3p, hsa-miR-487a-3p, hsa-miR-93-3p, hsa-miR-320c, hsa-miR-4676-3p, hsa-miR-106b-3p, hsa-miR-92a-1-5p, hsa-miR-758-3p, hsa-miR-338-3p, hsa-miR-129-2-3p, hsa-miR-367-3p, hsa-miR-342-3p, hsa-miR-136-3p, hsa-miR-346,
hsa-miR-92b-3p, hsa-miR-501-3p, hsa-miR-370-3p, hsa-miR-27b-3p, hsa-miR-6893-3p, hsa-miR-363-5p, hsa-miR-4429, hsa-miR-217-5p, hsa-miR-216a-3p, hsa-miR-29b-2-5p, hsa-miR-4644, hsa-miR-330-3p, hsa-miR-20b-3p, hsa-miR-29a-5p, hsa-miR-452-3p, hsa-miR-25-3p, hsa-miR-33a-3p, hsa-miR-410-3p, hsa-miR-877-3p, hsa-miR-132-3p, hsa-miR-502-5p, hsa-miR-320b, hsa-miR-106a-3p, hsa-miR-5195-3p, hsa-miR-135b-5p,
hsa-miR-196b-3p
